IS5 iModulon
Escherichia coli K-12 MG1655, iModulonDB, dataset precise1k

Function: IS5 transcripts
Category: Uncharacterized
Method: independent component analysis of an RNA expression compendium
Expression variance explained: 0.28%

Member genes:
- insH-1 (b0259): CP4-6 prophage; IS5 transposase and trans-activator [Replication, recombination and repair]
- insH-2 (b0552): DLP12 prophage; IS5 transposase and trans-activator [Replication, recombination and repair]
- insH-3 (b0656): IS5 transposase and trans-activator [Replication, recombination and repair]
- insH-6 (b1994): CP4-44 prophage; IS5 transposase and trans-activator [Replication, recombination and repair]
- insH-8 (b2192): IS5 transposase and trans-activator [Replication, recombination and repair]
- insH-10 (b3218): IS5 transposase and trans-activator [Replication, recombination and repair]
- insH-11 (b3505): IS5 transposase and trans-activator [Replication, recombination and repair]
- treC (b4239): trehalose-6-phosphate hydrolase [Carbohydrate transport and metabolism]
- treB (b4240): trehalose-specific PTS enzyme IIBC component [Carbohydrate transport and metabolism]
